Organism: Homo sapiens
Source: Harmonizome dataset HMDB Metabolites of Enzymes
Set type: metabolite
Association: protein-metabolite associations by manual literature curation
Measurement: association by literature curation

Genes (120):
AGK, AKAP13, ARAF, ARHGAP29, ARHGAP45, ARHGEF2, ARHGEF28, AWAT1, AWAT2, BRAF, CDC42BPA, CDC42BPB, CDC42BPG, CDIPT, CDS1, CDS2, CEL, CHN1, CHN2, CHPT1, CIT, DAGLA, DAGLB, DEF8, DGAT1,
DGAT2, DGAT2L6, DGKA, DGKB, DGKD, DGKE, DGKG, DGKH, DGKI, DGKK, DGKQ, DGKZ, GAL3ST1, GMIP, KSR1, KSR2, LIPC, LIPE, LIPF, LIPG, LPL, MOGAT1, MOGAT2, MOGAT3, MYO9A,
MYO9B, PCYT1A, PDZD8, PGS1, PITPNM1, PLCB1, PLCB2, PLCB3, PLCB4, PLCD1, PLCD3, PLCD4, PLCE1, PLCG1, PLCG2, PLCH1, PLCH2, PLCZ1, PLEKHM1, PLEKHM1P1, PLEKHM3, PLPP1, PLPP2, PLPP3, PNLIP,
PNLIPRP1, PNLIPRP2, PNLIPRP3, PNPLA2, PNPLA3, PNPLA4, PRKCA, PRKCB, PRKCD, PRKCE, PRKCG, PRKCH, PRKCI, PRKCQ, PRKCZ, PRKD1, PRKD2, PRKD3, RACGAP1, RAF1, RAPGEF2, RASGRP1, RASGRP2, RASGRP3, RASGRP4,
RASSF1, RASSF5, ROCK1, ROCK2, SGMS1, SGMS2, SNTG1, STAC, STAC2, STAC3, TNS2, TRPC3, TRPC6, TRPC7, UNC13A, UNC13B, UNC13C, VAV1, VAV2, VAV3

Set: DG(20:4(8Z,11Z,14Z,17Z)/22:4(7Z,10Z,13Z,16Z)/0:0)
Link: http://www.hmdb.ca/metabolites/HMDB07553
